hsa-miR-365
Homo sapiens, Harmonizome dataset TargetScan Predicted Conserved microRNA Targets

Link: http://www.targetscan.org/cgi-bin/targetscan/vert_70/targetscan.cgi?mirg=hsa-miR-365
Set type: microRNA
Association: target gene-microRNA associations predicted using conserved miRNA seed sequences
Measurement: association by computational motif search

Genes (276):
MYLK TBK1 RICTOR E2F2 RAPGEF4 DLAT RIT1 USP33 USP48 RASSF8 BEST3 SYNJ1 MEIS1 SIAH3 LPAR5 EHF MAK BCLAF3 ZNF644 SGK1 SF3B3 ESRRA ARRB2 FAM91A1 CHP1
COL7A1 AFAP1L1 WDR37 KCTD7 HHIP TRHDE ACVR1 GBA1 TMOD3 PRPF40A ADM ADAMTS1 KCNQ1 NR3C2 JADE2 ANKRD17 CREB5 CS PTCHD1 YRDC PAX6 KCNJ2 SDHC AMMECR1 PPFIA2
MVP EFEMP1 PLEKHB2 TFDP1 NR1D2 ENTPD7 TP63 KMT2E RASD1 ANKRD11 PRTG HAPLN2 C8orf44-SGK3 CLDN11 SGK3 NWD2 HOXA9 MAPK1IP1L NFIB DCP2 EPAS1 FGF1 BRD10 PRKAR2A KCNA7
KCNH2 SRGAP1 HSPA8 GDF11 ST6GAL2 QTRT2 TIAM2 C15orf32 GNAT1 PIK3R3 SESTD1 SIX4 ZNRF1 ING3 CREBRF NABP1 CSK TRIM39 OAZ2 GRPEL2 HMGCS1 ADAR UBXN2B KALRN ATP13A3
ARRDC3 DOCK4 ETV1 ARMCX3 ANKS1A UBP1 DCUN1D5 BRD3 LSM14B YWHAH CPT1A PPARGC1B AHI1 MEX3A TMPO PTTG1IP PLCB4 SATB2 MTR SPTY2D1 AHSA2P DENND1B S100A14 REV3L SSH2
RHEB ARRDC2 AKIRIN2 GRAMD1C LAMP2 GAB3 ANK3 SREBF2 ADCY6 PHF12 SNRK EYA2 CDC25A LYSMD3 EMCN EPS8 SLC22A23 SOCS7 DLX3 BDNF SOS1 MYLIP KIRREL1 KCNJ3 SET
TLL2 ITGA10 FZD3 FNDC3B SOCS5 KLF3 EYA3 SLC16A2 CHD9 ABTB2 SEMA3A DYRK2 ZNF148 NR2C2 VPS36 POC1B-GALNT4 GALNT4 GXYLT1 AGO4 KANSL1 EIF4E3 SGTB MTUS2 HDAC4 NKD1
ARK2N FZD5 NR3C1 CDH24 MED12L MAU2 ETS1 PRKX SINHCAF LMTK2 RPS6KA6 TM9SF3 PANK3 ANKRD28 HMGA2 MALT1 FLI1 PGK1 KAT2A NCOR1 FBXL20 SALL1 PRDM1 VGLL4 RANBP10
KMT2D NUFIP2 SLC30A7 GPC6 CNOT6L SMAD2 CCND1 FRS2 SERTAD2 SLC7A14 LDB1 DENND11 SIM2 PPP1R16B ZNF618 LIN7C ZMYND11 PRR12 CSF2RB RAB1B SMARCC1 NUCKS1 PDYN MAFB GAPVD1
BPNT2 NCKAP1 MEF2D PRKG1 DCAF7 RBM12 NAA50 PPP5C CSMD1 XPO4 NFIA PAX2 BCL11B PPM1D MTF1 RNF44 IKZF4 FOXN2 ATXN7L3B AKT3 WNT5A PITPNM2 BCL2 MARK2 ST8SIA4
DLGAP2 DESI1 MAP3K13 PDE4D RAB22A HIPK2 ULK2 PTPRJ PRDM16 KCNA1 ATXN7L3 ACVR2B SRSF1 CACNA1C CACUL1 FHIP2B SRRM4 SH3PXD2A KIF3A ATG14 SKI PTGDR MAF DNAAF9 TMEM164
TNRC6B
